Gene set: IRF4
Species: Homo sapiens
Database: Harmonizome dataset Pathway Commons Protein-Protein Interactions
Description: interferon regulatory factor 4. The protein encoded by this gene belongs to the IRF (interferon regulatory factor) family of transcription factors, characterized by an unique tryptophan pentad repeat DNA-binding domain. The IRFs are important in the regulation of interferons in response to infection by virus, and in the regulation of interferon-inducible genes. This family member is lymphocyte specific and negatively regulates Toll-like-receptor (TLR) signaling that is central to the activation of innate and adaptive immune systems. A chromosomal translocation involving this gene and the IgH locus, t(6;14)(p25;q32), may be a cause of multiple myeloma. Alternatively spliced transcript variants have been found for this gene. [provided by RefSeq, Aug 2010] (NCBI Entrez Gene Database, 3662)
Link: http://www.ncbi.nlm.nih.gov/gene/3662
Set type: interacting protein
Association: protein-protein associations from low-throughput or high-throughput protein-protein interaction data
Measurement: association by data aggregation

Genes (24):
- BATF (basic leucine zipper ATF-like transcription factor)
- BCL6 (BCL6 transcription repressor)
- CARM1 (coactivator associated arginine methyltransferase 1)
- ELP1 (elongator acetyltransferase complex subunit 1)
- ETV7 (ETS variant transcription factor 7)
- FKBP4 (FKBP prolyl isomerase 4)
- HOXB13 (homeobox B13)
- HOXC11 (homeobox C11)
- IRAK1 (interleukin 1 receptor associated kinase 1)
- MYD88 (MYD88 innate immune signal transduction adaptor)
- NFATC2 (nuclear factor of activated T cells 2)
- PEG10 (paternally expressed 10)
- PRDM1 (PR/SET domain 1)
- PROX1 (prospero homeobox 1)
- PRRC2B (proline rich coiled-coil 2B)
- SPI1 (Spi-1 proto-oncogene)
- SPIB (Spi-B transcription factor)
- STAT6 (signal transducer and activator of transcription 6)
- TLK2 (tousled like kinase 2)
- TOP1 (DNA topoisomerase I)
- TRAF2 (TNF receptor associated factor 2)
- UBC (ubiquitin C)
- VPS35 (VPS35 retromer complex component)
- YTHDC2 (YTH N6-methyladenosine RNA binding protein C2)
